Gene group: Atypical dual specificity phosphatases
Species: Homo sapiens
Database: HGNC gene groups
Identifier: HGNC group 896
Parent terms: subgroup of Dual specificity phosphatases (DUSP)

Members (19):
DUSP3, DUSP21, DUSP26, PTPMT1, DUSP18, DUSP12, DUSP13B, DUSP28, DUSP14, DUSP13A, RNGTT, DUSP29, EPM2A, DUSP23, DUSP11, DUSP22, DUSP15, STYX, DUSP19
